GABRA1 (Homo sapiens): relations recorded in MSigDB transcription factor motif sets

GABRA1 has its expression controlled by AHR; ATF4; CEBPG; DDIT3; EGR2; ELK1; ETS1; FOXA2; FOXO4; GFI1; JUN; KAT2B; MEF2A; NR3C1; PAX4; PAX8; PITX2; PTF1A; SP1; STAT1; YY1; ZEB1; ZIC2; ZIC3.